Rhizobium etli: curated Gene Ontology annotations
Source: UniProt-GOA
Evidence codes: ISS sequence or structural similarity

carbamate kinase activity (molecular function, GO:0008804)
- arcC (Carbamate kinase): enables, ISS
